# snail

Organism: Homo sapiens
Source: Harmonizome dataset GeneRIF Biological Term Annotations
Set type: biological term
Association: gene-biological term associations from literature-supported statements describing functions of genes
Measurement: association by literature curation

Genes (155):
RBP2, CCN6, CGB5, RELN, ITGB1, VHL, CDH1, SP1, TCF7L2, EGF, MMP9, MMP2, DLG1, ETV5, MIR93, KPNB1, FAS, MIR34A, NFKB1, OCLN, XPO5, TP53, MIR146A, ATM, TNF,
GSK3B, SHH, RELA, MET, IKBKB, WNT1, SDC1, PIK3C3, DDX53, KPNA2, PTP4A3, NOTCH1, PKM, SNAI1, LOXL2, RNF2, FXYD5, ILK, DYRK2, TGM2, EP300, NBN, AXIN2, KDM1A, VEGFA,
SPP1, DEDD, DDX3X, IRF8, ROCK1, MAPK3, MIR25, THBD, TCF3, PTEN, CLDN3, PLSCR1, ROCK2, TPM3, NODAL, CDKN1A, HIF1A, PTGS2, CXCL5, EGR1, MSN, PDCD4, EPAS1, SMAD3, NOX1,
SNAI1P1, TP63, LOXL3, PRKCA, NANOG, PIK3CG, ITGA5, ESRP1, SLC39A6, LEF1, VIM, ERCC1, RAC3, PIK3CA, PRKDC, MYC, GSN, HPGD, MTA3, TGFB3, ERBB2, GSK3A, PAK1, BRAF, SERPINB5,
STAT3, MIR106B, RHOA, AGT, HDAC2, MAPK14, ZEB1, NRG1, CXCR2, GEMIN2, SMAD4, PTGER4, EGFR, CDH5, CCL18, LLGL2, SUV39H1, NOS2, CDX2, AKT1, ESR1, FBXW11, PEBP1, PRMT5, MIR21,
NDRG2, TGFB1, MYO5A, VAV1, MAML1, CTBP1, SNAI2, ZEB2, VDR, CTNNB1, EHMT2, MAPK1, CDC42, ALX1, CXCL8, PIN1, CLDN1, DSG2, PTTG1, NFKBIA, PTGER2, MUC1, HRAS, MMP14, GLI1,
ETV1, TWIST1, MIR128-2, RPS6KB1, PITPNM3
